Organism: Mus musculus
Source: Rat Genome Database disease ontology annotations
Evidence codes: IAGP association of genotype and phenotype; IMP mutant phenotype; ISO sequence orthology

Genes annotated directly (2):
- Dido1 (death inducer-obliterator 1): IAGP from MouseDO
- Ezh2 (enhancer of zeste 2 polycomb repressive complex 2 subunit): IMP PMID:24218139; ISO from CTD PMID:20601953

Further genes annotated to more specific terms (26):
Akap12, Arhgap26, Asxl1, Cbl, Cdkn2b, Csf2, Csf3r, Dnmt3a, Fgfr1, Flt3, Gata2, Jak3, Kdm6a, Kras, Nf1, Nras, Pdgfrb, Ptpn11, Rac2, Rras, Rras2, Runx1, Setbp1, Sh2b3, Tet2,
Zrsr2

Disease: myelodysplastic/myeloproliferative neoplasm
A myeloid neoplasm that results in the overproduction of white blood cells.
Identifier: DOID:4972
Synonyms: MDS/MPN; myelodysplastic myeloproliferative cancer; Myelodysplastic-Myeloproliferative Disease; Myelodysplastic-Myeloproliferative Diseases; myelodysplastic syndrome/myeloproliferative neoplasm; myeloproliferative/myelodysplastic syndromes
Parent terms: is a myeloid neoplasm; is a bone marrow disease
Child terms with annotated genes: juvenile myelomonocytic leukemia (21); atypical chronic myeloid leukemia, BCR-ABL1 negative (4); chronic myelomonocytic leukemia (9)
